# TG(24:0/20:4(8Z,11Z,14Z,17Z)/22:2(13Z,16Z))

Organism: Homo sapiens
Source: Harmonizome dataset HMDB Metabolites of Enzymes
Set type: metabolite
Association: protein-metabolite associations by manual literature curation
Measurement: association by literature curation

Genes (34):
- P4HB (prolyl 4-hydroxylase subunit beta)
- MTTP (microsomal triglyceride transfer protein)
- APOA5 (apolipoprotein A5)
- LIPG (lipase G, endothelial type)
- LIPC (lipase C, hepatic type)
- PNPLA3 (patatin like domain 3, 1-acylglycerol-3-phosphate O-acyltransferase)
- CPT1A (carnitine palmitoyltransferase 1A)
- PNLIPRP2 (pancreatic lipase related protein 2 (gene/pseudogene))
- PNLIPRP1 (pancreatic lipase related protein 1)
- LIPA (lipase A, lysosomal acid type)
- APOA1 (apolipoprotein A1)
- CETP (cholesteryl ester transfer protein)
- CEL (carboxyl ester lipase)
- PNLIP (pancreatic lipase)
- CPT1B (carnitine palmitoyltransferase 1B)
- DGAT2 (diacylglycerol O-acyltransferase 2)
- MGLL (monoglyceride lipase)
- MOGAT1 (monoacylglycerol O-acyltransferase 1)
- DGAT1 (diacylglycerol O-acyltransferase 1)
- PLB1 (phospholipase B1)
- MOGAT2 (monoacylglycerol O-acyltransferase 2)
- SLC27A1 (solute carrier family 27 member 1)
- CES1 (carboxylesterase 1)
- PNPLA4 (patatin like domain 4, phospholipase and triacylglycerol lipase)
- MOGAT3 (monoacylglycerol O-acyltransferase 3)
- LIPF (lipase F, gastric type)
- CD36 (CD36 molecule (CD36 blood group))
- LIPE (lipase E, hormone sensitive type)
- LPL (lipoprotein lipase)
- CPT2 (carnitine palmitoyltransferase 2)
- APOB (apolipoprotein B)
- APOC3 (apolipoprotein C3)
- APOE (apolipoprotein E)
- APOA4 (apolipoprotein A4)

Link: http://www.hmdb.ca/metabolites/HMDB47619
